# cardiolipin acyl-chain remodeling

Organism: Bos taurus
Source: Gene Ontology annotations
Aspect: biological process
Evidence codes: IBA biological aspect of ancestor; IEA electronic annotation

Remodeling the acyl chains of premature (de novo synthesized) cardiolipin (1,3-bis(3-phosphatidyl)glycerol), through sequential deacylation and re-acylation reactions, to generate mature cardiolipin containing high-levels of unsaturated fatty acids.

Genes annotated directly (2):
- HADHA (hydroxyacyl-CoA dehydrogenase trifunctional multienzyme complex subunit alpha): involved in, IEA
- PLA2G6 (phospholipase A2 group VI): involved in, IBA

Identifier: GO:0035965
Synonyms: cardiolipin acyl-chain remodelling
Parent terms: is a cardiolipin metabolic process
